# autoimmunity

Organism: Homo sapiens
Source: Harmonizome dataset GWASdb SNP-Phenotype Associations
Set type: phenotype
Association: gene-phenotype associations by manual GWAS curation
Measurement: genetic association by data aggregation from genome-wide association and other genetic association studies

Genes (147):
- GTF2I (general transcription factor IIi)
- CFB (complement factor B)
- TSBP1 (testis expressed basic protein 1)
- HLA-DRA (major histocompatibility complex, class II, DR alpha)
- STAT4 (signal transducer and activator of transcription 4)
- BTNL2 (butyrophilin like 2)
- HLA-DQA1 (major histocompatibility complex, class II, DQ alpha 1)
- ITGAM (integrin subunit alpha M)
- HLA-DQB2 (major histocompatibility complex, class II, DQ beta 2)
- MICB (MHC class I polypeptide-related sequence B)
- TNPO3 (transportin 3)
- GPR19 (G protein-coupled receptor 19)
- TNFAIP3 (TNF alpha induced protein 3)
- UBE2L3 (ubiquitin conjugating enzyme E2 L3)
- NOTCH4 (notch receptor 4)
- CD80 (CD80 molecule)
- RASGRP3 (RAS guanyl releasing protein 3)
- HCG26 (HLA complex group 26)
- BLK (BLK proto-oncogene, Src family tyrosine kinase)
- WHR1 (winged helix repair factor 1)
- BLTP3A (bridge-like lipid transfer protein family member 3A)
- CDKN1B (cyclin dependent kinase inhibitor 1B)
- WDFY4 (WDFY family member 4)
- LOC100506023
- ILRUN (inflammation and lipid regulator with UBA-like and NBR1-like domains)
- ETS1 (ETS proto-oncogene 1, transcription factor)
- SLC15A4 (solute carrier family 15 member 4)
- XKR6 (XK related 6)
- ITGAX (integrin subunit alpha X)
- BANK1 (B cell scaffold protein with ankyrin repeats 1)
- PXK (PX domain containing serine/threonine kinase like)
- ARID5B (AT-rich interaction domain 5B)
- HCG23 (HLA complex group 23)
- KIAA0319L (KIAA0319 like)
- TNXB (tenascin XB)
- ATF6B (activating transcription factor 6 beta)
- PHRF1 (PHD and ring finger domains 1)
- FAM167A-AS1 (FAM167A antisense RNA 1)
- MSH5 (mutS homolog 5)
- LRRC18 (leucine rich repeat containing 18)
- HSPA1L (heat shock protein family A (Hsp70) member 1 like)
- TNIP1 (TNFAIP3 interacting protein 1)
- LYN (LYN proto-oncogene, Src family tyrosine kinase)
- IRF5 (interferon regulatory factor 5)
- AFF1 (ALF transcription elongation factor 1)
- LRMDA (leucine rich melanocyte differentiation associated)
- ELF1 (E74 like ETS transcription factor 1)
- UQCC2 (ubiquinol-cytochrome c reductase complex assembly factor 2)
- HIP1 (huntingtin interacting protein 1)
- CREBL2 (cAMP responsive element binding protein like 2)
- JAZF1 (JAZF zinc finger 1)
- MUC22 (mucin 22)
- CLDN10 (claudin 10)
- SLC44A4 (solute carrier family 44 member 4)
- C2 (complement C2)
- APOM (apolipoprotein M)
- ST18 (ST18 C2H2C-type zinc finger transcription factor)
- IL12RB2 (interleukin 12 receptor subunit beta 2)
- NMNAT2 (nicotinamide nucleotide adenylyltransferase 2)
- SCUBE1 (signal peptide, CUB domain and EGF like domain containing 1)
- ATG5 (autophagy related 5)
- CDSN (corneodesmosin)
- ICA1 (islet cell autoantigen 1)
- SAMD9L (sterile alpha motif domain containing 9 like)
- CD247 (CD247 molecule)
- ANKS1A (ankyrin repeat and sterile alpha motif domain containing 1A)
- TAP2 (transporter 2, ATP binding cassette subfamily B member)
- CLEC16A (C-type lectin domain containing 16A)
- ZSCAN26 (zinc finger and SCAN domain containing 26)
- AVEN (apoptosis and caspase activation inhibitor)
- ZNF112 (zinc finger protein 112)
- MUC21 (mucin 21, cell surface associated)
- LAMC2 (laminin subunit gamma 2)
- LINC00305 (long independently transcribed non-coding RNA 305)
- FCGR2A (Fc gamma receptor IIa)
- GRB2 (growth factor receptor bound protein 2)
- CLCA1 (chloride channel accessory 1)
- BANP (BTG3 associated nuclear protein)
- MACROD2 (mono-ADP ribosylhydrolase 2)
- DLG2 (discs large MAGUK scaffold protein 2)
- RAMP1 (receptor activity modifying protein 1)
- CNTNAP2 (contactin associated protein 2)
- ITPR3 (inositol 1,4,5-trisphosphate receptor type 3)
- BBS5 (Bardet-Biedl syndrome 5)
- LEF1 (lymphoid enhancer binding factor 1)
- GRK4 (G protein-coupled receptor kinase 4)
- YDJC (YdjC chitooligosaccharide deacetylase homolog)
- AUH (AU RNA binding methylglutaconyl-CoA hydratase)
- UPK1B (uroplakin 1B)
- DPH2 (diphthamide biosynthesis 2)
- ABCC9 (ATP binding cassette subfamily C member 9)
- STPG2 (sperm tail PG-rich repeat containing 2)
- TTC7A (tetratricopeptide repeat domain 7A)
- NTNG2 (netrin G2)
- SLC29A3 (solute carrier family 29 member 3)
- RHPN2 (rhophilin Rho GTPase binding protein 2)
- TMTC1 (transmembrane O-mannosyltransferase targeting cadherins 1)
- PDE4B (phosphodiesterase 4B)
- ANKRD44 (ankyrin repeat domain 44)
- ANXA6 (annexin A6)
- ITPR1 (inositol 1,4,5-trisphosphate receptor type 1)
- TCF19 (transcription factor 19)
- LY6G6C (lymphocyte antigen 6 family member G6C)
- APOBEC4 (apolipoprotein B mRNA editing enzyme catalytic polypeptide like 4)
- ZSCAN31 (zinc finger and SCAN domain containing 31)
- POLR1H (RNA polymerase I subunit H)
- OR4A15 (olfactory receptor family 4 subfamily A member 15)
- SEZ6L2 (seizure related 6 homolog like 2)
- NEGR1 (neuronal growth regulator 1)
- IKZF3 (IKAROS family zinc finger 3)
- MOB3B (MOB kinase activator 3B)
- BTN2A1 (butyrophilin subfamily 2 member A1)
- NAALADL2 (N-acetylated alpha-linked acidic dipeptidase like 2)
- TMC2 (transmembrane channel like 2)
- HSPA1B (heat shock protein family A (Hsp70) member 1B)
- PGBD1 (piggyBac transposable element derived 1)
- SKIC2 (SKI2 subunit of superkiller complex)
- HCG9 (HLA complex group 9)
- HECW1 (HECT, C2 and WW domain containing E3 ubiquitin protein ligase 1)
- SRCIN1 (SRC kinase signaling inhibitor 1)
- PRRC2A (proline rich coiled-coil 2A)
- CYP1B1 (cytochrome P450 family 1 subfamily B member 1)
- EHMT2 (euchromatic histone lysine methyltransferase 2)
- PLXNA4 (plexin A4)
- ADARB2 (adenosine deaminase RNA specific B2 (inactive))
- MUCL3 (mucin like 3)
- RNF39 (ring finger protein 39)
- SORCS2 (sortilin related VPS10 domain containing receptor 2)
- PUM1 (pumilio RNA binding family member 1)
- PVT1 (Pvt1 oncogene)
- CTNNA3 (catenin alpha 3)
- TSPAN11 (tetraspanin 11)
- VWA7 (von Willebrand factor A domain containing 7)
- PPM1H (protein phosphatase, Mg2+/Mn2+ dependent 1H)
- HIC2 (HIC ZBTB transcriptional repressor 2)
- PLCB1 (phospholipase C beta 1)
- ARPC5 (actin related protein 2/3 complex subunit 5)
- LPAR1 (lysophosphatidic acid receptor 1)
- AVL9 (AVL9 cell migration associated)
- LRRC20 (leucine rich repeat containing 20)
- PALM2AKAP2 (PALM2 and AKAP2 fusion)
- VSIG2 (V-set and immunoglobulin domain containing 2)
- TMEM39A (transmembrane protein 39A)
- IP6K3 (inositol hexakisphosphate kinase 3)
- RSBN1 (round spermatid basic protein 1)
- SOX5 (SRY-box transcription factor 5)
- MCAT (malonyl-CoA-acyl carrier protein transacylase)

Link: http://jjwanglab.org/gwasdb/gwasdb2/gwasdb2/go_trait/HP:0002960
